Organism: Gallus gallus
Source: Gene Ontology annotations
Aspect: cellular component
Evidence codes: IBA biological aspect of ancestor; IEA electronic annotation; ISS sequence or structural similarity

Genes annotated directly (6):
- ELFN2 (extracellular leucine rich repeat and fibronectin type III domain containing 2): is active in, IEA | located in, IEA
- PTPRS (protein tyrosine phosphatase, receptor type S): located in, ISS
- ABHD17B (abhydrolase domain containing 17B): located in, ISS; IEA
- CACNA1C (calcium voltage-gated channel subunit alpha1 C): located in, IEA; ISS
- GRID2 (glutamate ionotropic receptor delta type subunit 2): is active in, IBA; IEA | located in, IEA
- ABHD17C (abhydrolase domain containing 17C): located in, ISS; IEA

Genes annotated directly: is active in, IBA (25):
IQSEC1, GRIA1, GRM1, GRM5, GRIN3B, LOC107054133, LRFN2, CACNG4, LRFN5, GRIA2, DLG3, GSG1L, GRIA4, NTM, GRIN2B, DLG2, ADAM22, GRIK1, DLG1, GRIK4, CLSTN1, ATP2B2, IQSEC3, KBP, CLSTN3

Genes annotated directly: is active in, IEA (20):
SEMA4B, TRAPPC4, HMP19, KCNT1, VANGL2, GPR158, NECTIN3, CSMD2, ERBB4, LOC107049953, PTPRO, NOTCH1, ADCY1, RGS9, SHISA9, SLITRK5, ANP32E, LRRTM3, ADGRB3, RGS7BP

Genes annotated directly: is active in, IBA; IEA (10):
GRIN3A, LRRC4C, NETO1, SLITRK1, NETO2, GRIN2C, CACNG2, SORCS3, GRIK3, CACNG3

Genes annotated directly: located in, IEA (8):
A0A8V0YC00, A0A8V0ZAK7, DAGLA, ELFN1, GRID1, GRIN1, PLPPR4, SYNDIG1

Further genes annotated to more specific terms (1):
FGF22

GO term: postsynaptic density membrane
The membrane component of the postsynaptic density. This is the region of the postsynaptic membrane in which the population of neurotransmitter receptors involved in synaptic transmission are concentrated.
Identifier: GO:0098839
Parent terms: is a postsynaptic specialization membrane; part of postsynaptic density
Child terms with annotated genes: extrinsic component of postsynaptic density membrane (1)
